# HOXD10 (homeobox D10)

Organism: Homo sapiens
Source: ChEA3 tissue library, lung
Content: genes co-expressed with the factor in samples of this tissue

Co-expressed genes (300):
TMEM179 SOWAHA HOXD11 KIF1A HOXD9 CHGA ACTL6B FOXN4 VWA5B2 RIMBP2 UBE2QL1 HOXD13 SHISA7 TCEAL5 SOHLH1 PSIP1 ADCY1 DUSP26 INSM1 CHRNB2 HCN3 PPM1E KIF5A RP11-656G20.1 TP73
CHRM4 VENTXP5 ADAM22 RIMS3 CACNA1B KIF5C ADGRL1 ATP2B3 CDH22 BEX1 SEPTIN3 BARX1 ASCL1 CDK5R1 TUBB2B NOL4 C2CD4C TTBK1 ENO2 HES6 FEV CRMP1 KLHL14 STXBP5L TAGLN3
STMN1 TRIM9 IGSF9 SCRT1 CAMK2N2 CLSTN2 NKX2-2 AC009336.19 RAB39A UTS2R PEX5L NGB HOXA10 CERS6 GSTM3P1 STMN3 ISL1 RNF182 BRSK2 BRSK1 SH3GL2 CELSR3 TMEM151B DCX HMGN2
DPYSL5 ARHGAP33 WNK2 GRIK3 PDX1 KCNH8 MEST DDC CHD5 MYCN PGAP1 ELAVL4 CELF3 PODXL2 HOXD3 ST8SIA3 MYO3A PCDH8 CCDC177 TMEM121B SYP BSN GDAP1L1 CBX2 TUBA1A
ELAVL2 SLC17A6 SYN1 GRIK5 HOXA9 TOPBP1 MARK1 B4GALNT4 CLRN3 UNC13A DLX1 SCG3 KCNMB2 MAPT MYB CARMIL3 PROX1 PHGR1 FXYD6 INA TXNDC16 KCNK16 PRPH DPYSL3 ANKRD13B
CUX2 PARP1 ATF5 PLEKHG4B NMNAT2 DDX1 SCAMP5 NKAIN2 DNAJC6 MAPK8IP2 SRRM3 SEZ6L CKMT1B CNTNAP2 KCNH3 CDKN2C DLX5 KLHL23 MARCKSL1 REC8 C1orf226 CLVS2 TMEM178B XKR7 PIANP
SMC1A PRIMA1 NRXN2 ZIC2 MAP7D2 SRL CBLN1 PRR36 DHX9 CDK5R2 DTX1 ST18 ILF3 TUB TPR GPRIN1 MYEF2 SCGB1D2 SELENOV MTCL3 UNC79 KCNH4 TCEAL2 MEX3A CCDC92B
FRAS1 MAST1 POLE SCGN PNCK POU3F2 NEB CELSR2 MCM2 SEMA6C EML5 NXPH4 ST8SIA2 IL17RB SBK1 WASF1 KCNC1 SOX1 HEPACAM2 MAPK4 NBAS CACNG5 FGF21 ADD2 DLL3
ATP1A3 APLP1 ADAM23 MEP1A GPR6 SLIT1 BARHL1 TFDP1 ELAVL3 GCK RP3-422G23.4 MNX1 CCNE2 SMG7 MAZ HNRNPA3 ONECUT2 ZIC5 BTBD17 GDI1 HOXD12 RAD21 ENHO RPRD1A GRM2
GDAP1 TMEM63C CRHR2 POU2F3 SYT4 SNAP91 LRRC14B ADGRB2 HOXC4 IGLVIVOR22-1 GRM8 CABP7 NCAPD3 HMX3 CBFA2T2 CKAP5 UBXN7 CDX2 EMX1 FBXO41 ARHGAP32 GLB1L2 TMEFF1 NKAIN1 BMP7
DLL1 BCL7A DYNC1I1 BCOR ISX JADE3 CKB LHX2 SCMH1 NECTIN1 SCML2 APOB CDH24 ADCYAP1 TET3 PGBD5 SULT4A1 FAM163B RIMS4 ACTG1P22 LHFPL4 CRACD THSD7B GRP UBE2SP2
BMP8B TMPRSS3 RP11-844P9.2 MPPED1 VCX ZNF664 KDM1A MCM7 PDZD4 SPTBN2 KCNB2 GRIP1 TPD52 HOXB9 SNAP25 NSG1 UNC5A RP1-152L7.5 DLGAP3 ARHGEF4 KIFC2 CKMT1A EZH2 SPATA46 KCNH2
